Organism: Drosophila melanogaster
Source: Alliance of Genome Resources curated wild-type expression

Genes expressed here (1):
- unk (unkempt): (larval stage, immunohistochemistry) PMID:25210733

Structure: four cone-cell ommatidial precursor cluster
Ommatidial precursor cluster composed of eight future photoreceptors and four cone cell precursors. The four cone-cell ommatidial precursor cluster is achieved with the apical arrival of the nuclei of the polar and equatorial cone cells that have risen over future photoreceptors R3 and R4 on the polar side and R7 on the equatorial side. At this stage all nuclei are displaced basally. R8 begins to move anteriorly squeezing between R1 and R2, where it will remain through adult life (Cohen, 1993).
Identifier: FBbt:00001775
Synonyms: four cone-cell stage ommatidial cluster
Parent terms: is a ommatidial precursor cluster
